microRNA set: Eef1e1
Species: Mus musculus
Database: miEAA, NPInter mature

microRNAs (19):
- mmu-miR-10a-3p
- mmu-miR-1192
- mmu-miR-1197-3p
- mmu-miR-151-3p
- mmu-miR-1933-3p
- mmu-miR-1949
- mmu-miR-21a-3p
- mmu-miR-27b-3p
- mmu-miR-29a-3p
- mmu-miR-323-3p
- mmu-miR-327
- mmu-miR-3470a
- mmu-miR-465a-3p
- mmu-miR-465b-3p
- mmu-miR-465c-3p
- mmu-miR-466g
- mmu-miR-494-3p
- mmu-miR-671-3p
- mmu-miR-7a-1-3p
